Listeria ivanovii: curated Gene Ontology annotations
Source: UniProt-GOA
Evidence codes: IDA direct assay; IPI physical interaction; ISS sequence or structural similarity

cell surface (cellular component, GO:0009986)
- aad (Aldehyde-alcohol dehydrogenase): located in, IDA PMID:20507888

extracellular region (cellular component, GO:0005576)
- ilo (Ivanolysin): located in, ISS

host cell membrane (cellular component, GO:0033644)
- ilo: located in, ISS

acetaldehyde catabolic process (biological process, GO:0046187)
- aad: involved in, IDA PMID:20507888

alcohol catabolic process (biological process, GO:0046164)
- aad: involved in, IDA PMID:20507888

alcohol dehydrogenase (NAD+) activity (molecular function, GO:0004022)
- aad: enables, IDA PMID:20507888

heat shock protein binding (molecular function, GO:0031072)
- aad: enables, IPI with UniProtKB:P10809 PMID:20507888
